Organism: Homo sapiens
Source: Alliance of Genome Resources disease annotations
Evidence codes: IAGP association of genotype and phenotype

Associated genes (1):
- MAST3 (microtubule associated serine/threonine kinase 3): implicated, IAGP

Disease: developmental and epileptic encephalopathy 108
A developmental and epileptic encephalopathy characterized by onset of multiple types of seizures in the first 2 years of life that has material basis in heterozygous mutation in the MAST3 gene on chromosome 19p13.
Identifier: DOID:0070394
Synonyms: DEE108; early infantile epileptic encephalopathy 108
Parent terms: is a autosomal dominant disease; is a developmental and epileptic encephalopathy
